microRNA set: FPR3
Species: Homo sapiens
Database: miEAA, miRTarBase mature

microRNAs (4):
hsa-miR-572, hsa-miR-718, hsa-miR-3912-3p, hsa-miR-4804-3p
